Organism: Rattus norvegicus
Source: miEAA, miRWalk Pathways mature

microRNAs (17):
rno-miR-125a-5p, rno-miR-1-3p, rno-miR-16-5p, rno-miR-27b-3p, rno-miR-27a-3p, rno-miR-290, rno-miR-664-3p, rno-miR-24-3p, rno-miR-222-3p, rno-miR-338-3p, rno-miR-132-3p, rno-miR-29b-3p, rno-miR-15b-5p, rno-miR-384-5p, rno-miR-140-3p, rno-miR-292-5p, rno-miR-221-3p

microRNA set: WP319 IL 3 Signaling Pathway
